Organism: Homo sapiens
Source: Harmonizome dataset GO Biological Process Annotations 2023
Set type: biological process
Association: gene-biological process associations from curated gene annotations
Measurement: association by literature curation

Genes (15):
- RASGRP1 (RAS guanyl releasing protein 1)
- PIK3CG (phosphatidylinositol-4,5-bisphosphate 3-kinase catalytic subunit gamma)
- DOCK8 (dedicator of cytokinesis 8)
- PPP3CB (protein phosphatase 3 catalytic subunit beta)
- CADM1 (cell adhesion molecule 1)
- TNFSF14 (TNF superfamily member 14)
- LILRB1 (leukocyte immunoglobulin like receptor B1)
- BTN3A1 (butyrophilin subfamily 3 member A1)
- CRTAM (cytotoxic and regulatory T cell molecule)
- TNFRSF4 (TNF receptor superfamily member 4)
- MSN (moesin)
- SLC11A1 (solute carrier family 11 member 1)
- LMBR1L (limb development membrane protein 1 like)
- TNFSF18 (TNF superfamily member 18)
- CTPS1 (CTP synthase 1)

Set: T cell proliferation
The expansion of a T cell population by cell division. Follows T cell activation. (Gene Ontology, GO_0042098)
Link: http://amigo.geneontology.org/amigo/term/GO_0042098
